Organism: Danio rerio
Source: ZFIN single-gene phenotypes, by affected structure or process
Aspect: biological process

Genes whose perturbation gives this phenotype (1):
- abcd1 (ATP binding cassette subfamily D member 1): (disrupted) abcd1<sa509/sa509> ZDB-PUB-170916-8; (disrupted) abcd1<sa509/+> ZDB-PUB-170916-8

Phenotype: very long-chain fatty acid metabolic process
The chemical reactions and pathways involving a very long-chain fatty acid. A very long-chain fatty acid has an aliphatic tail containing more than 22 carbons.
Identifier: GO:0000038
Synonyms: very long chain fatty acid metabolic process; very-long-chain fatty acid metabolic process; very-long-chain fatty acid metabolism
Parent terms: is a fatty acid metabolic process
